GO term: negative regulation of developmental pigmentation
Species: Rattus norvegicus
Database: Gene Ontology annotations
Description: Any process that decreases the frequency, rate or extent of the developmental process that results in the deposition of coloring matter in an organism.
Identifier: GO:0048086
Synonyms: down regulation of developmental pigmentation; down-regulation of developmental pigmentation; downregulation of developmental pigmentation
Parent terms: is a regulation of developmental pigmentation; is a negative regulation of biological process
Regulates: negatively regulates developmental pigmentation
Child terms with annotated genes: negative regulation of eye pigmentation (1)
Aspect: biological process
Evidence codes: IEA electronic annotation; ISO sequence orthology

Genes annotated directly (1):
- Tpcn2 (two pore segment channel 2): involved in, IEA; ISO

Further genes annotated to more specific terms (1):
Ihh
